Phenotype: male gonad morphology variant
Species: Caenorhabditis elegans
Database: WormBase phenotype annotations
Description: Variations in the form or composition of a specialized tissue of the reproductive tract that produces the male gametes compared to control (Wormatlas).
Identifier: WBPhenotype:0001357
Parent terms: is a male morphology variant; is a gonad morphology variant

Genes whose perturbation gives this phenotype (13):
- fkh-6 (Forkhead transcription factor fkh-6): (allele) WBPaper00026839
- gon-16: (allele) WBPaper00006440
- gon-14 (HAT C-terminal dimerization domain-containing protein): (allele) WBPaper00006440
- dsh-2 (DiSHevelled related): (allele) WBPaper00025200
- sys-1 (Beta-catenin homolog sys-1): (allele) WBPaper00036019
- fem-3 (Sex-determination protein fem-3): (allele) WBPaper00000922
- pop-1 (Protein pop-1): (allele) WBPaper00036019; (RNAi) WBPaper00005116
- W10C8.17 (ncRNA): (RNAi) WBPaper00005116
- tra-1 (Sex-determining transformer protein 1): (allele) WBPaper00026839
- mig-14 (Protein wntless homolog): (allele) WBPaper00036019
- B0286.1 (uncharacterized protein): (allele) WBPaper00026839
- R06B9.7: (allele) WBPaper00036019
- gon-15: (allele) WBPaper00006440
